MEX3D (Homo sapiens): relations recorded in curated interaction databases

MEX3D interacts with AGO1 (BioGRID) [PMID 17267406]; AGO2 (BioGRID) [PMID 17267406]; AJUBA (BioGRID) [PMID 33961781]; B4GALT2 (BioGRID) [PMID 33961781]; BCL2 (BioGRID) [PMID 14769789]; BCL2L11 (HPRD) [PMID 14769789]; CELF1 (BioGRID) [PMID 29395067]; CHMP4C (BioGRID) [PMID 31586073]; CRYBB3 (BioGRID) [PMID 33961781]; CUL3 (BioGRID) [PMID 35563538]; D2HGDH (BioGRID) [PMID 33961781]; DCAF4 (BioGRID) [PMID 37689310]; DCP1A (HPRD) [PMID 16364915]; DCP2 (HPRD) [PMID 16364915]; DDX6 (HPRD) [PMID 16364915]; EDC3 (HPRD) [PMID 16364915]; EDC4 (HPRD) [PMID 16364915]; EEF1AKMT3 (BioGRID) [PMID 33961781]; EIF4E (HPRD) [PMID 16364915]; ELAVL1 (BioGRID) [PMID 19322201]; GALNT9 (BioGRID) [PMID 33961781]; KIF23 (BioGRID) [PMID 31586073]; LINC00839 (BioGRID) [PMID 30631154]; LMO2 (IntAct/BioGRID) [PMID 28514442, 33961781]; MEX3B (BioGRID) [PMID 32460013].
MEX3D interacts with MEX3C (BioGRID) [PMID 32460013]; MYC (BioGRID) [PMID 35013218]; MYCN (BioGRID) [PMID 35013218]; NPAS1 (BioGRID) [PMID 33961781]; NPRL2 (BioGRID) [PMID 33961781]; NXF1 (BioGRID) [PMID 22658674]; PABPC1 (HPRD) [PMID 16364915]; PLEKHG7 (BioGRID) [PMID 33961781]; PLOD1 (IntAct/BioGRID) [PMID 28514442, 33961781]; PPARD (BioGRID) [PMID 33961781]; PRPF19 (BioGRID) [PMID 32460013]; PSMC3 (IntAct/BioGRID) [PMID 28514442]; PTEN (BioGRID) [PMID 30631154]; PUM1 (BioGRID) [PMID 29395067]; RBM47 (BioGRID) [PMID 29395067]; RBMS1 (BioGRID) [PMID 29395067]; SENP3 (BioGRID) [PMID 33961781]; SNRNP70 (BioGRID) [PMID 29802200]; SOX2 (BioGRID) [PMID 34732716]; SULT1C4 (BioGRID) [PMID 33961781]; TOP3B (BioGRID) [PMID 35748872]; TRIM67 (BioGRID) [PMID 36215168]; UBXN6 (BioGRID) [PMID 33961781]; XPO1 (BioGRID) [PMID 26673895]; YWHAH (BioGRID) [PMID 18779327].
MEX3D interacts with ZFP36 (BioGRID/HPRD) [PMID 16364915, 29395067].